# ews

Organism: Homo sapiens
Source: Harmonizome dataset GeneRIF Biological Term Annotations
Set type: biological term
Association: gene-biological term associations from literature-supported statements describing functions of genes
Measurement: association by literature curation

Genes (21):
- OGT (O-linked N-acetylglucosamine (GlcNAc) transferase)
- TAF15 (TATA-box binding protein associated factor 15)
- CD99 (CD99 molecule (Xg blood group))
- CFL1 (cofilin 1)
- FUS (FUS DNA/RNA binding protein)
- CAV1 (caveolin 1)
- PRMT8 (protein arginine methyltransferase 8)
- ADAMTS4 (ADAM metallopeptidase with thrombospondin type 1 motif 4)
- APOC3 (apolipoprotein C3)
- IL2RB (interleukin 2 receptor subunit beta)
- LGALS3BP (galectin 3 binding protein)
- FLI1 (Fli-1 proto-oncogene, ETS transcription factor)
- POU5F1 (POU class 5 homeobox 1)
- CREBBP (CREB binding lysine acetyltransferase)
- MIRLET7G (microRNA let-7g)
- TEC (tec protein tyrosine kinase)
- ATF1 (activating transcription factor 1)
- KLRK1 (killer cell lectin like receptor K1)
- POU4F1 (POU class 4 homeobox 1)
- EWSR1 (EWS RNA binding protein 1)
- CD226 (CD226 molecule)
